# negative regulation of viral transcription

Organism: Homo sapiens
Source: miEAA, miRPathDB GO Biological process mature

microRNAs (3):
- hsa-miR-5681b
- hsa-miR-4720-3p
- hsa-miR-4804-3p
